GO term: L-threonine metabolic process
Species: Schizosaccharomyces pombe
Database: Gene Ontology annotations
Description: The chemical reactions and pathways involving threonine (2-amino-3-hydroxybutyric acid), a polar, uncharged, essential amino acid found in peptide linkage in proteins.
Identifier: GO:0006566
Synonyms: threonine metabolism
Parent terms: is a proteinogenic amino acid metabolic process
Child terms with annotated genes: L-threonine catabolic process (1); L-threonine biosynthetic process (5)
Aspect: biological process
Evidence codes: IEA electronic annotation

Genes annotated directly (1):
- thr1 (homoserine kinase): involved in, IEA

Further genes annotated to more specific terms (5):
- hom6 (homoserine dehydrogenase)
- hom3 (aspartate kinase)
- hom2 (aspartate semialdehyde dehydrogenase)
- gly1 (threonine aldolase Gly1)
- SPOM_SPAC9E9.06C (threonine synthase)
